Gene list: MAL2-AS1
Species: Homo sapiens
Database: Enrichr library lncHUB lncRNA Co-Expression
Set type: genes whose expression correlates most with the named gene across public RNA-seq samples
Resource: https://amp.pharm.mssm.edu/lnchub/

Genes (100):
- ABHD17C (abhydrolase domain containing 17C, depalmitoylase)
- ACBD3 (acyl-CoA binding domain containing 3)
- ADSS2 (adenylosuccinate synthase 2)
- AMMECR1 (AMMECR nuclear protein 1)
- ANKEF1 (ankyrin repeat and EF-hand domain containing 1)
- AP1M2 (adaptor related protein complex 1 subunit mu 2)
- ARF6 (ARF GTPase 6)
- BCL10 (BCL10 immune signaling adaptor)
- BSPRY (B-box and SPRY domain containing)
- C1orf210 (chromosome 1 open reading frame 210)
- C6orf132 (chromosome 6 open reading frame 132)
- CAPN1 (calpain 1)
- CD2AP (CD2 associated protein)
- CDC42BPG (CDC42 binding protein kinase gamma)
- CDH1 (cadherin 1)
- CDS1 (CDP-diacylglycerol synthase 1)
- CHMP4C (charged multivesicular body protein 4C)
- CLDN4 (claudin 4)
- CLDN7 (claudin 7)
- CNKSR1 (connector enhancer of kinase suppressor of Ras 1)
- CPNE3 (copine 3)
- CRB3 (crumbs cell polarity complex component 3)
- CTNND1 (catenin delta 1)
- DCAF13 (DDB1 and CUL4 associated factor 13)
- DERL1 (derlin 1)
- EFR3A (EFR3 homolog A)
- ELF3 (E74 like ETS transcription factor 3)
- ESRP1 (epithelial splicing regulatory protein 1)
- ESRP2 (epithelial splicing regulatory protein 2)
- EVPL (envoplakin)
- F11R (F11 receptor)
- FAM91A1 (family with sequence similarity 91 member A1)
- FBXO34 (F-box protein 34)
- FHIP1A (FHF complex subunit HOOK interacting protein 1A)
- FZD6 (frizzled class receptor 6)
- GALNT3 (polypeptide N-acetylgalactosaminyltransferase 3)
- GRHL2 (grainyhead like transcription factor 2)
- INAVA (innate immunity activator)
- IQANK1 (IQ motif and ankyrin repeat containing 1)
- KCNK1 (potassium two pore domain channel subfamily K member 1)
- KDF1 (keratinocyte differentiation factor 1)
- KLF5 (KLF transcription factor 5)
- LAD1 (ladinin 1)
- LIPH (lipase H)
- LMO7 (LIM domain 7)
- LRRC1 (leucine rich repeat containing 1)
- LYPLA1 (lysophospholipase 1)
- MAL2 (mal, T cell differentiation protein 2)
- MALL (mal, T cell differentiation protein like)
- MAPK13 (mitogen-activated protein kinase 13)
- MARK2 (microtubule affinity regulating kinase 2)
- MARVELD2 (MARVEL domain containing 2)
- MPP7 (MAGUK p55 scaffold protein 7)
- MPZL2 (myelin protein zero like 2)
- MPZL3 (myelin protein zero like 3)
- MRPL13 (mitochondrial ribosomal protein L13)
- MTDH (metadherin)
- MYCBP (MYC binding protein)
- MYO5B (myosin VB)
- NAA50 (N-alpha-acetyltransferase 50, NatE catalytic subunit)
- NHSL3 (NHS like 3)
- NUDCD1 (NudC domain containing 1)
- OCLN (occludin)
- OVOL2 (ovo like zinc finger 2)
- PAWR (pro-apoptotic WT1 regulator)
- PDCD10 (programmed cell death 10)
- PERP (p53 apoptosis effector related to PMP22)
- PEX13 (peroxisomal biogenesis factor 13)
- PKP3 (plakophilin 3)
- PLEKHF2 (pleckstrin homology and FYVE domain containing 2)
- PROM2 (prominin 2)
- PRRG4 (proline rich and Gla domain 4)
- PTBP3 (polypyrimidine tract binding protein 3)
- RAB25 (RAB25, member RAS oncogene family)
- RAD21 (RAD21 cohesin complex component)
- RASEF (RAS and EF-hand domain containing)
- RHBDL2 (rhomboid like 2)
- RNF139 (ring finger protein 139)
- S100A14 (S100 calcium binding protein A14)
- SACK1H (scaffolding CK1 anchoring protein H)
- SAMD12 (sterile alpha motif domain containing 12)
- SDR16C5 (short chain dehydrogenase/reductase family 16C member 5)
- SH2D3A (SH2 domain containing 3A)
- SLC25A24 (solute carrier family 25 member 24)
- SPAG1 (sperm associated antigen 1)
- SPINT1 (serine peptidase inhibitor, Kunitz type 1)
- STK3 (serine/threonine kinase 3)
- TACSTD2 (tumor associated calcium signal transducer 2)
- TAF2 (TATA-box binding protein associated factor 2)
- TMEM68 (transmembrane protein 68)
- TMOD3 (tropomodulin 3)
- TMPRSS4 (transmembrane serine protease 4)
- TPD52 (tumor protein D52)
- UBE2W (ubiquitin conjugating enzyme E2 W)
- UTP23 (UTP23 small subunit processome component)
- VPS4B (vacuolar protein sorting 4 homolog B)
- YWHAZ (tyrosine 3-monooxygenase/tryptophan 5-monooxygenase activation protein zeta)
- ZDHHC13 (zDHHC palmitoyltransferase 13)
- ZDHHC5 (zDHHC palmitoyltransferase 5)
- ZFAND1 (zinc finger AN1-type containing 1)
